Organism: Mus musculus
Source: DoRothEA, low-confidence levels D and E
Confidence scale: A (highest, curated) to E (lowest, predicted from motifs or co-expression)

Confidence E, positive mode of regulation (606):
1110004F10Rik, 4921539E11Rik, Abca6, Abca8b, Abca9, Abhd13, Acmsd, Actr2, Adam33, Adamts18, Adamtsl1, Adcy5, Add3, Adgra3, Adgrd1, Adh1, Adh4, Adprm, Aebp1, Ahnak2, Akap12, Amtn, Anapc4, Ank3, Anks1,
Arhgef25, Arl6ip1, Armcx1, Armcx2, Arnt, Arrb2, Arrdc2, Asb10, Aspn, Atp2a1, Atp2b4, Atr, AU021092, Aurkb, BC034090, Bcl2l13, Bcl2l2, Bcl9, Bdnf, Bend5, Bex1, Bex2, Bicdl2, Bloc1s4, Bmp4,
Bmpr1b, Bnc2, Bnip2, Boc, Btbd2, Btn2a2, Bzw2, C1qtnf2, C1qtnf7, C2cd5, Ca11, Cabin1, Cacna1a, Cacng2, Cc2d1a, Cc2d2a, Ccdc102a, Ccdc27, Ccdc8, Ccdc80, Ccdc88a, Ccn2, Ccn5, Cd4, Cdh10,
Cdh23, Cdk1, Cdo1, Cdon, Cdyl, Cela2a, Celf1, Cenpv, Cgref1, Cherp, Chlsn, Ciao3, Cldn11, Clip3, Clu, Cmas, Cnksr1, Cnksr2, Cnpy4, Cntln, Col14a1, Col16a1, Col6a1, Col8a1, Cpa5,
Cpap, Cpe, Cpeb1, Cpvl, Crem, Crispld1, Crtap, Crx, Crym, Csf2ra, Csgalnact1, Ctnnbl1, Ctrb1, Ctso, Cuedc2, Cul4b, Cybrd1, Cyp4a10, Cyp4a30b, Cyp4a31, Cyp4a32, D630003M21Rik, Dact3, Daglb, Dapk1,
Dbr1, Dcn, Ddr2, Defb14, Dele1, Dhdds, Dhps, Dhrs3, Dhrs7b, Diaph3, Dkk2, Dlg2, Dlg3, Dlgap1, Dmxl2, Dnah9, Dnaja3, Dnajc5g, Dnm2, Dock7, Dok2, Dpep2, Dpf2, Dph1, Dse,
Dtx3, Dusp19, Dusp26, Dyrk4, Dzip1, E2f8, Ebf1, Ebf2, Ecm2, Ecrg4, Edil3, Eed, Efemp1, Eif3c, Eif3g, Eif4e, Elac2, Eml1, Enpp6, Entpd6, Epb41, Epb41l2, Epb41l3, Ephx3, Erc1,
Esrrg, Etfdh, Ethe1, Eya3, F10, Fam13c, Fam178b, Fam217a, Fam220a, Fam32a, Fanca, Fap, Fat4, Fbln1, Fbln2, Fbxl7, Fbxo11, Fcer2a, Fez1, Fkbp4, Fkbp7, Flacc1, Flrt2, Fmo2, Fmr1,
Fndc3b, Foxc2, Foxd2, Foxf1, Foxp2, Frem1, Fry, Frzb, Fxr2, Fzd7, Galnt11, Galnt16, Galnt5, Garnl3, Gas1, Gask1a, Gatad2a, Gbp10, Gbp11, Gbp4, Gbp6, Gbp8, Gbp9, Gcm2, Gdf6,
Gen1, Gga2, Glb1l2, Gli2, Gli3, Glt8d2, Gnai2, Gnal, Gnao1, Gnb5, Gng2, Gpr155, Gps2, Gria2, Gria3, Grik5, Grk5, Gsdme, Gtf2a1, Gtf2h1, H2ac23, H6pd, Hacd1, Hacd4, Hacl2,
Hba-x, Heph, Hey2, Hip1r, Hnrnpc, Hnrnpf, Hnrnpm, Hoxa3, Hpcal1, Hspg2, Hyal5, Iapp, Ier5, Ift38, Igsf10, Ikzf2, Il12rb1, Il17rd, Il1r2, Inmt, Ints11, Iqck, Irak2, Irx4, Itga8,
Itih5, Itpa, Kat2b, Kcnk9, Kcnq4, Kcnt2, Kctd16, Kdelr2, Kdm1b, Kif23, Klhl18, Klhl23, Lama1, Lamtor4, Ldoc1, Lefty1, Lefty2, Lemd3, Lgr6, Lhfp, Lmod1, Lrfn5, Lrg1, Lrp12, Lrrc17,
Lrrc19, Lrrc4b, Lsm4, Ltbp1, Ltbp2, Ltbp3, Ly86, Mamstr, Man1c1, Map3k15, Map4k4, Mapre3, Marchf11, Marveld1, Mat2b, Mecom, Med23, Megf11, Meis1, Meis2, Mettl3, Mfap4, Mfn2, Mgp, Miga1,
Miga2, Miip, Mkx, Mmp16, Mn1, Morf4l2, Mpdz, Mpped1, Mpv17l2, Mrc2, Mrgprf, Mrpl46, Mrpl57, Ms4a2, Myh10, Myh11, Mylip, Myo3b, Myocd, Naaladl2, Nabp1, Nasp, Ncan, Nckap1l, Ndufa9,
Nek4, Neo1, Neurl4, Nfat5, Nfatc4, Nfia, Nfix, Nipal3, Nkd1, Nlk, Nox4, Npr2, Nprl3, Nrdc, Nrg2, Nrxn2, Nsd2, Nsun6, Nt5e, Ntng1, Nubp1, Nucb2, Nup98, Nupr1, Nxph3,
Nynrin, Ogn, Ogt, Olfml1, Olfml3, Olfr13, Omd, Or5k3, Or5t17, Or5t5, Or5t9, Osbp2, Osbpl1a, Osr1, P3h3, Pabpn1, Paxbp1, Pcbp2, Pcdh10, Pcdhb19, Pcdhb20, Pcm1, Pcsk2, Pde2a, Pde4c,
Pde5a, Pdgfb, Pdgfrl, Pex11g, Pfkm, Phf19, Piezo2, Pigc, Pigg, Pik3ca, Pisd, Pithd1, Pkn2, Pla2g5, Plcd4, Plekhg5, Plin5, Plpp7, Plxdc2, Pmpca, Pnma2, Podn, Polr2a, Ppic, Ppp1r12a,
Ppp1r14a, Ppp1r3b, Psd3, Psip1, Psmd5, Ptch2, Ptgfrn, Ptgis, Ptgs1, Pth2r, Qng1, Qtrt1, Rad21, Ralgapa1, Ranbp9, Rapgef2, Rasal3, Rbbp8, Rc3h1, Rcbtb2, Rcc2, Reck, Reps2, Rerg, Rftn2,
Rgs4, Rgs7bp, Riok3, Riox2, Rnase10, Rnaseh2a, Rnf112, Ror2, Rpgrip1, Rpn2, Rspo2, Runx1t1, S1pr2, Sall2, Sash1, Sat2, Saxo5, Sbspon, Scara3, Scube3, Sdhb, Sebox, Sec13, Selenop, Septin12,
Serpinf1, Setd6, Sfrp2, Sfrp4, Sgf29, Sgsm1, Sh3glb2, Shc3, Shc4, Siae, Slc16a4, Slc1a6, Slc1a7, Slc22a17, Slc23a2, Slc25a17, Slc40a1, Slc44a2, Slc6a12, Slc6a16, Slc7a7, Slit2, Slit3, Smarca2, Smarce1,
Smc6, Smo, Smoc2, Snap47, Snrpn, Snupn, Sorbs1, Spag11b, Spam1, Spata22, Speg, Spin2d, Spin2e, Spin2f, Spin2g, Spock3, Srarp, Srbd1, Srcap, Ssc5d, Ssh2, Ssty1, Ssty2, Stap2, Stim1,
Stk31, Stk32a, Stx16, Styk1, Sun1, Syde1, Sympk, Tacc2, Tasp1, Tatdn2, Tbcc, Tbx1, Tbx18, Tbx5, Tcf4, Tent5a, Tet3, Tex12, Thoc2, Timp2, Tlk1, Tmem156, Tmem200b, Tmem35a, Tmem9b,
Tnrc6a, Top2a, Tor1aip1, Tox, Tpp1, Tpp2, Tra2a, Trabd2b, Trank1, Trib3, Tril, Trim16, Trim34a, Trim34b, Trim68, Trip6, Trir, Trmt9b, Tro, Trub1, Ttc19, Ttc28, Ttll7, Ubap1l, Ushbp1,
Usp19, Ust, Vegfd, Vps13a, Vstm4, Wdr27, Wdr81, Wls, Wnt5b, Wtip, Wwc1, Zbtb4, Zbtb40, Zbtb46, Zc3h12b, Zcchc14, Zeb2, Zfp414, Zfp423, Zfp521, Zfp532, Zfp608, Zfp618, Zfp777, Zfy1,
Zfy2, Zfyve19, Zhx2, Zkscan8, Zrsr2-ps1, Zscan10

Transcription factor: Prdm6 (PR domain containing 6)
